microRNA set: FAM53B
Species: Homo sapiens
Database: miEAA, NPInter mature

microRNAs (2):
- hsa-miR-3157-5p
- hsa-miR-615-3p
